mRNA splice site recognition
Candida albicans SC5314, Gene Ontology annotations

Selection of a splice site by components of the assembling spliceosome.

Identifier: GO:0006376
Parent terms: is a protein-RNA complex assembly; part of spliceosomal complex assembly
Child terms with annotated genes: mRNA 3'-splice site recognition (2); mRNA 5'-splice site recognition (5)
Aspect: biological process
Evidence codes: IBA biological aspect of ancestor

Genes annotated directly (1):
- EXM2 (Exm2p): involved in, IBA

Further genes annotated to more specific terms (6):
- C2_04070C_A
- PRP39 (Prp39p)
- CR_00500C_A
- CR_03190C_A
- ISY1 (Isy1p)
- PRP42 (mRNA splicing protein)
